Early hematopoietic cell, Blood
Homo sapiens, CellMarker 2.0

Cell Ontology: CL:0000988
Papers: Immunophenotypic profile of AC133-positive cells in bone marrow, mobilized peripheral blood and umbilical cord blood. Leukemia & lymphoma 2002 (PMID 12153177)
Tissue: Blood
Condition: normal

Marker genes (1):
- PROM1 (prominin 1): reported as AC133; experiment (PMID 12153177)
